adrenal gland hyperfunction
Xenopus tropicalis, Alliance of Genome Resources disease annotations

Excess production of ADRENAL CORTEX HORMONES such as ALDOSTERONE; HYDROCORTISONE; DEHYDROEPIANDROSTERONE; and/or ANDROSTENEDIONE. Hyperadrenal syndromes include CUSHING SYNDROME; HYPERALDOSTERONISM; and VIRILISM.

Identifier: DOID:3947
Synonyms: adrenocortical hyperfunction; Hyperadrenalism; Hyperadrenocorticism; hypercorticism; hypercortisolism
Parent terms: is a adrenal cortex disease
Child terms with annotated genes: apparent mineralocorticoid excess syndrome (1); primary hyperaldosteronism (18); Cushing Syndrome (1)
Evidence codes: IEA electronic annotation

Associated genes (4):
- nr3c1 (nuclear receptor subfamily 3 group C member 1): implicated via orthology, IEA based on NR3C1 (Hsa)
- avpr1b (arginine vasopressin receptor 1B): marker via orthology, IEA based on AVPR1B (Hsa)
- gabra6 (gamma-aminobutyric acid (GABA) A receptor, alpha 6): implicated via orthology, IEA based on Gabra6 (Rno)
- prkar1a (protein kinase cAMP-dependent type I regulatory subunit alpha): implicated via orthology, IEA based on PRKAR1A (Hsa)

Further genes annotated to more specific terms (18):
nsmce3 kdm1a clcnka clcn2 kcnj1 ren cyp11b1 armc5 cacna1h crh.2 crh slc12a1 drd2 cybb serpina1 hsd11b2 bsnd kcnj5
